Gene set: enamel organ
Species: Homo sapiens
Database: Harmonizome dataset TISSUES Text-mining Tissue Protein Expression Evidence Scores
Description: A circumscribed knoblike mass of ectodermal cells arising from the dental lamina; it produces the enamel cap from which the dental enamel develops. (BRENDA Tissue and Enzyme Source Ontology, BTO_0001722)
Set type: tissue
Association: protein-tissue associations from automated text-mining of biomedical literature
Measurement: association by text-mining

Genes (441):
AMELX, AMELY, AMBN, MMP20, ENAM, KLK4, AMTN, DSPP, TUFT1, ODAM, MSX1, MMP25, MSX2, BMP4, HEBP1, SHH, KRT14, PAX9, PITX2, ALPL, ALPG, ALPP, ODAPH, FAM20C, FGF10,
TNC, FAM20A, FGF4, LEF1, RUNX2, BMP2, SP6, BGLAP, SPP1, CNNM4, S100G, LHX6, SDC1, WDR72, QRICH1, AXIN2, WDR7, BARX1, FGF1, FN1, DLX3, NOTCH1, NOTCH2, PTHLH, PTCH2,
FGF3, ARHGAP6, TGFB1, ACP3, SOSTDC1, BGN, FGF11, DNAH8, CDH1, ADAM28, NOTCH2NLA, LAMP1, DACT2, PCNA, IBSP, CD44, LGR5, NOG, SPRY4, SLC24A4, JAG1, CLCN7, WNT10B, WNT5A, SOX2,
NTF4, SEMA3A, SACK1H, SPARC, MGP, SLC4A4, CALB1, PPA1, FBLN7, FAM20B, FGF14, TENT5A, CA2, DACT1, MAPK8IP2, JAG2, ZNF84, CTNNB1, DPP7, BMP7, CA6, WNT6, MET, GLI1, EVX2,
UNC50, MNX1, SPRY1, OSR2, DLX1, MEPE, BCL11B, CA11, FGFR2, ATP6V1B2, RECK, PRTG, KRT19, SPPL2A, CALB2, COL7A1, MTNR1A, ITGA6, SP7, SLC4A2, SEMA3F, DLX4, CLDN1, MECOM, PDPN,
DCN, KLF10, RPL21, PERP, KRT8, DLX5, FGF20, GJA1, NES, ARHGAP17, CFTR, ITGB6, PLXNB3, PHEX, DKK2, MMP2, DACT3, GDF11, FGF17, GFPT2, PSMD14, BSG, VCAN, NOTCH4, CLSTN1,
TNFRSF11B, ATP6V0D2, HRAS, NRP2, COL1A1, KRT5, TIMP2, CLDN7, WLS, DLL1, FGF16, PTCH1, KCNJ6, FDCSP, NGFR, EVX1, ROCK1P1, CRABP1, KITLG, CLCN5, MGAM, SPRY2, CHRNB1, PIGP, GDNF,
CALM3, CALM2, CALM1, FGF12, ITM2A, WNT1, RGMB, NOTCH3, DPYSL4, SCUBE1, SLC20A1, AHSG, FGF9, CNOT8, FST, KDM2B, ROCK1, WNT3, SCN10A, TMSB4X, FOXJ1, COPB2, STPG1, DKK1, TUBA1B,
NGF, OMD, CDH2, SLC7A5, TP53, SV2C, FGF23, SMAD4, PLXNC1, SRSF1, CD63, NRP1, RBP2, CHD3, FTH1, DCC, HOXC13, AGK, CEBPZ, CALCA, PLXNB2, PTH, IGF1, JUN, FGFR1,
PCSK6, BCL2, VDR, APC, CRABP2, KRT4, CSN1S1, EFNA4, EPHA8, CELSR1, PDGFRA, ST6GAL2, CTSK, NTF3, BMP3, DSP, OSTM1, ACP4, GGA1, VCL, RAB4A, FTL, PLXNA3, NFIC, IL1A,
SHOX2, TPP2, KRT7, HOXD12, OCLN, ALB, PLXNA4, SMAD2, MMP14, ZNF22, FZD1, CYP26A1, CSF1, XBP1, FZD3, CTRC, TJP1, DNTT, EGFR, SMAD7, WDR5, SV2B, NELL1, ATG12, TRAF4,
PTPRF, DNAJB6, FHL2, BCAN, NCAN, PLXNA1, PLXNB1, APLP1, AQP5, TRAF1, MIR214, DNAJA1, NRTN, TJP3, ATG7, VPS11, SLC20A2, KRT15, ATG5, RUNX3, RDX, EPHA4, NECTIN1, SEMA3B, DAG1,
SDC2, CLU, LAMA5, MSN, IFNGR1, TAB1, RUNX1, CSF3R, SIX5, TFDP3, TGM2, SDC3, SIX4, BMPR1B, BMPER, SMO, PDLIM7, TRAF3, TERT, NDUFA5, POSTN, LHX8, STAT2, NEO1, IVL,
FZD2, GFRA1, NIPBL, TNFRSF10A, DLX6, NUCLEOLIN, RBP1, SMARCB1, KLK5, IL1R1, SFRP2, SDF4, SERPINB6, MMP9, BCHE, PTH1R, HPSE, CSN3, ALX4, GLI3, GLI2, ENTPD5, SFRP1, EFNA3, MDK,
PSAT1, S100A2, PRSS1, CD74, GAS1, FMOD, EFNA2, PTTG1, PITX1, SMAD6, KRT1, EPHA7, EPHA3, ALDH1A2, PIK3CA, AKT1, CRYAA, WNT3A, SIX2, TIMP1, ROBO1, DKK3, HGF, EIF3A, SMARCA4,
SMARCA2, KRT10, TJP2, SP3, AIFM1, EFNA1, KLF4, TNFSF11, MCAM, LORICRIN, CA14, ENPP1, SIX1, SFRP5, TRAF6, SDC4, TYK2, KRT18, NT5E, LAMB2, MGAT4C, DVL1, FGF7, KIF3A, RING1,
GJA5, PLAU, CYP26C1, CYP26B1, WNT11, SLC26A4, STAT1, CTRL, GADD45G, RAC2, PRC1, DICER1, COL14A1, CLMP, GPI, JAK3, CCN2, SLC24A1, TMSB10, TCF4, ETV4, ATP11A, LAMP2, CAST, CCL2,
FGF8, FBLN1, BDNF, FGFR3, TBX2, EDA, JAK2, CA13, CLDN4, AQP2, SP1, CMKLR1, PER2, EPHB3, EPHA2, EPCAM
